# Syntelencephaly

Organism: Homo sapiens
Source: Human Phenotype Ontology gene annotations

Syntelencephaly is a rare malformation that consists of an abnormal midline connection of the cerebral hemispheres in the posterior frontal and parietal regions, with interhemispheric separation of the basal forebrain, anterior frontal lobes, and occipital regions.

Genes with this phenotype in their diseases (1):
- ZIC2 (Zic family zinc finger 2): holoprosencephaly 5 (OMIM:609637, 1/1)

Identifier: HP:0025670
Parent terms: is a Holoprosencephaly
